PNPLA7 (Homo sapiens): relations recorded in curated interaction databases

PNPLA7 interacts with CENPB (BioGRID) [PMID 33961781]; HNRNPL (BioGRID) [PMID 28611215]; HSPA8 (BioGRID) [PMID 33961781]; PLD3 (BioGRID) [PMID 35007762]; PNPLA6 (BioGRID) [PMID 33961781]; RNF14 (BioGRID) [PMID 26606397]; SUN2 (BioGRID) [PMID 33961781].